# peroxisome biogenesis disorder 8A

Organism: Rattus norvegicus
Source: Rat Genome Database disease ontology annotations
Evidence codes: ISO sequence orthology

A Zellweger syndrome that has material basis in homozygous mutation in the PEX16 gene on chromosome 11p11.

Genes annotated directly (2):
- Mmut (methylmalonyl-CoA mutase): ISO from ClinVar PMID:25741868
- Pex16 (peroxisomal biogenesis factor 16): ISO from OMIM; ISO from ClinVar PMID:11890679

Identifier: DOID:0080483
Synonyms: PBD8A; peroxisome biogenesis disorder 8A (Zellweger)
Parent terms: is a peroxisomal biogenesis disorder; is a Zellweger syndrome
